Organism: Schizosaccharomyces pombe
Source: Gene Ontology annotations
Aspect: molecular function
Evidence codes: IBA biological aspect of ancestor; IEA electronic annotation; ISO sequence orthology; ISS sequence or structural similarity

Genes annotated directly (4):
- ero12 (ER protein folding oxidoreductin Ero1b): enables, ISS; IEA
- erv1: enables, IEA; ISO; ISS; IBA
- erv2: enables, IEA; ISS; IBA
- ero11 (ER oxidoreductin Ero1a): enables, ISS; IEA

GO term: flavin-dependent sulfhydryl oxidase activity
Catalysis of the reaction: [protein]-dithiol + O2 = [protein]-disulfide + H2O2 using FAD as a cofactor, leading to formation of disulfide bridges in proteins.
Identifier: GO:0016971
Synonyms: flavin-linked sulfhydryl oxidase activity
Parent terms: is a protein-disulfide reductase activity; is a thiol oxidase activity
